Set: GOBP_SPERMATID_DIFFERENTIATION
Species: Mus musculus
Database: MSigDB 2026.2.Mm, GO biological process
Description: spermatid differentiation
Exact source: GO:0048515

Members (344):
1700013H16Rik, 3830403N18Rik, Abhd2, Acrbp, Actl7a, Actl9, Adad1, Adad2, Adam7, Adgb, Adgrg2, Adrm1, Aff4, Agfg1, Agfg2, Alms1, Armc12, Armc2, Armc3, AU040320, Axdnd1, Bax, Bbof1, Bbs2, Bbs4,
Brdt, Brip1, Bscl2, Bsph1, Bsph2, C2cd6, Cabcoco1, Cabyr, Calca, Capza3, Catsper1, Catsper2, Catsper3, Catsper4, Catsperb, Catsperd, Catspere1, Catspere2, Catsperg2, Catsperz, Ccdc136, Ccdc146, Ccdc159, Ccdc178, Ccdc181,
Ccdc183, Ccdc188, Ccdc28a, Ccdc38, Ccdc42, Ccdc62, Ccdc63, Ccer1, Ccin, Ccnb1ip1, Ccr6, Cdyl, Celf1, Cep112, Cep128, Cep131, Cep57, Cep70, Cep78, Cfap119, Cfap157, Cfap20, Cfap206, Cfap43, Cfap44,
Cfap47, Cfap52, Cfap53, Cfap54, Cfap57, Cfap58, Cfap61, Cfap65, Cfap69, Cfap70, Cfap97d1, Cftr, Chd5, Chn2, Cib1, CK137956, Cylc1, Cylc2, Dcaf17, Ddias, Ddx25, Ddx6, Defb1, Dhh, Dld,
Dmc1, Dmrtc2, Dnah1, Dnah12, Dnah3, Dnah7a, Dnah7b, Dnah7c, Dnali1, Dnhd1, Dpy19l2, Drc1, Drc7, Dynll1, Dzip1, Efcab9, Ehmt2, Eif4g3, Epc1, Eqtn, Fam170a, Fam209, Fancg, Fndc3a, Fndc8,
Frey1, Fscn3, Fshr, Fsip1, Fsip2, Fxr1, Galntl5, Garin1a, Garin1b, Garin2, Garin3, Garin4, Garin5a, Garin5b, Gk2, Gli1, Gm10488, Gm14525, Gm1993, Gm2012, Gm2030, Gm20820, Gm20824, Gm20890, Gm20911,
Gm21095, Gm21117, Gm21294, Gm21858, Gm21996, Gm28102, Gm28510, Gm28919, Gm28961, Gm29276, Gm29554, Gm29866, Gm4297, Gm5168, Gm5169, Gm5934, Gm5935, Gm6121, Gm773, Gopc, H1f7, H2al2a, H2bc1, Hmgb2, Hook1,
Hspa2, Ica1l, Ift56, Ift81, Ift88, Ing2, Insl6, Iqcf1, Iqcg, Iqcn, Izumo3, Jam2, Jam3, Kat5, Kdm3a, Kit, Klc3, Klhl10, Lrrc46, Mamld1, Mast2, Mei1, Meig1, Meioc, Mfsd14a,
Mfsd6l, Misfa, Mkks, Mns1, Mycbpap, Nectin2, Neurl1a, Nme5, Nphp1, Nsun2, Nsun7, Nup210l, Oca2, Osbp2, Pacrg, Pafah1b1, Pank2, Pbp2, Pcsk4, Pdcl2, Pdilt, Pebp1, Pfn4, Pithd1, Piwil1,
Pla2g3, Pld6, Pln, Pmfbp1, Poc1b, Prkaca, Prm1, Prm2, Psme4, Ptch1, Pygo1, Pygo2, Qki, Rab1a, Rbm46, Rec8, Rfx2, Rhbdd1, Rimbp3, Rnase9, Rnf17, Rnf8, Ropn1, Ropn1l, Rsph1,
Rsph6a, Sbf1, Sec23ip, Selenof, Semg1, Septin12, Septin14, Septin4, Six5, Slc22a14, Slc26a3, Slc26a6, Slc9a8, Slco6c1, Slirp, Slx, Slxl1, Sox3, Sox30, Spaca1, Spag16, Spag17, Spag6l, Spata16, Spef2,
Spem1, Spem3, Spink1, Spink2, Spinkl, Spo11, Sppl2c, Stk11, Stk33, Strbp, Sufu, Sun5, Svs3a, Sycp1, Sycp3, Taf7l, Tarbp2, Tbata, Tbc1d20, Tbc1d21, Tbpl1, Tcp11, Tcp11x2, Tdrd5, Tmem119,
Tmem249, Tmem262, Tmf1, Tmprss12, Tnk2, Tnp1, Tnp2, Tpgs1, Trip13, Tsga8, Tssk1, Tssk2, Tssk3, Tssk4, Tssk6, Ttc12, Ttc21a, Ttll1, Ttll5, Tuba8, Tubg1, Ube2b, Ube2j1, Vdac3, Vps13b,
Vps54, Xlr, Xlr3a, Xlr3b, Xlr3c, Xlr4a, Xlr4b, Xlr5a, Xlr5b, Xlr5c, Ybx2, Yif1b, Ythdc2, Zfp42, Zfy2, Zmynd12, Zmynd15, Zpbp, Zpbp2
